Organism: Homo sapiens
Source: Harmonizome dataset CM4AI U2OS Cell Map Protein Localization Assemblies
Set type: biological term
Association: protein-biological term associations from integrated AP-MS interactions and IF imaging
Measurement: association by data aggregation

Genes (10):
- ENO3 (enolase 3)
- TTC4 (tetratricopeptide repeat domain 4)
- AK1 (adenylate kinase 1)
- MYH15 (myosin heavy chain 15)
- OBSCN (obscurin, cytoskeletal calmodulin and titin-interacting RhoGEF)
- MFGE8 (milk fat globule EGF and factor V/VIII domain containing)
- KLHL41 (kelch like family member 41)
- PRX (periaxin)
- FABP3 (fatty acid binding protein 3)
- PCNX4 (pecanex 4)

Gene list: Energy metabolism regulation complex
